amphisome membrane
Homo sapiens, Gene Ontology annotations

Any membrane that is part of an amphisome.

Identifier: GO:1904930
Parent terms: is a autophagosome membrane; part of amphisome
Aspect: cellular component
Evidence codes: IDA direct assay; IEA electronic annotation

Genes annotated directly (12):
- CHMP1A (charged multivesicular body protein 1A): located in, IDA PMID:17984323; IEA
- CHMP1B (charged multivesicular body protein 1B): located in, IDA PMID:17984323; IEA
- CHMP2A (charged multivesicular body protein 2A): located in, IDA PMID:17984323; IEA
- CHMP2B (charged multivesicular body protein 2B): located in, IDA PMID:17984323; IEA
- CHMP3 (charged multivesicular body protein 3): located in, IDA PMID:17984323; IEA
- CHMP4A (charged multivesicular body protein 4A): located in, IDA PMID:17984323; IEA
- CHMP4B (charged multivesicular body protein 4B): located in, IDA PMID:17984323; IEA
- CHMP4BP1 (charged multivesicular body protein 4B pseudogene 1): located in, IEA
- CHMP4C (charged multivesicular body protein 4C): located in, IDA PMID:17984323; IEA
- CHMP5 (charged multivesicular body protein 5): located in, IDA PMID:17984323; IEA
- CHMP6 (charged multivesicular body protein 6): located in, IDA PMID:17984323; IEA
- CHMP7 (charged multivesicular body protein 7): located in, IDA PMID:17984323; IEA

Complexes and other annotated entities (1):
- ESCRT-III complex: located in, IDA PMID:17984323
